Organism: Mus musculus (genes given as human orthologs)
Source: Harmonizome dataset MPO Gene-Phenotype Associations
Set type: phenotype
Association: gene-phenotype associations from phenotyping studies of knockout mice
Measurement: association by various assays depending on phenotype

Genes (618):
PREP, NCOR2, PRKG1, SNAP47, CEACAM1, GUCY2C, TRPV1, KRT71, SGMS1, PLA2G1B, SPART, ADAMTS1, AHCYL1, PLAU, MARK4, MTARC2, SGMS2, AEBP1, AR, BUB1B, DDI2, DKC1, ANXA1, DRD2, TNIK,
USP38, NXN, RRAS2, BBS1, PIK3CA, TK2, RDH16, AMER1, SH3PXD2B, MPI, ASIP, GPR26, PRLHR, GAMT, ADIPOR1, USH1C, TNF, G0S2, GDF3, XPNPEP1, CARTPT, SLC38A10, CUL7, ACOT11, MSTN,
SCG5, CERS6, NPC1, CHD7, DLK1, EIF4H, ALOX5, PIK3C2A, TUB, DNAJC15, PCSK1, AGTR2, CLOCK, MTOR, SLC25A21, RIPK1, CDKN1B, PPARG, STAT5B, DHCR24, DUOX2, GABBR1, RUNX3, PDS5A, GHSR,
PRCP, NEB, BBS12, FTO, SLC2A4, RLN3, PRKAB1, FSTL3, GNG3, KMT5B, AGT, HTR4, GATM, GRIN2D, CRTC3, ESR2, POU3F2, CAVIN3, PCNA, LGI1, CES1, PRKAR2B, HADH, MBD5, MARK3,
FGF10, SERPINA12, LRP6, PDYN, NOS3, VGF, INS, PFN1, SEC61A1, PTHLH, ATRN, MIR378A, ERP44, NPY, NTS, AKAP9, DGAT2, DPT, GPD2, PPM1L, CYP19A1, INSR, CARM1, SCD, IL18,
NOS2, CYP20A1, BSX, C3AR1, PNPLA2, EFEMP1, MFSD2A, EDAR, EIF4EBP1, KPTN, NR2C2, CHRNA9, BCO2, RASGRF1, UBB, TUSC2, ID4, CAVIN2, TCF7L2, SQSTM1, ARHGEF4, MLXIPL, SERTAD2, ARHGAP1, JUND,
TBC1D4, EBF1, TKT, TLR5, SORBS1, SLC6A19, UCP1, BRS3, GHRL, FGL1, ZMPSTE24, PTGS2, NPY2R, MOGAT2, UNC79, RHBDF1, NBEA, BAZ1B, NPY1R, MCM2, SIRT1, HADHB, NCOR1, GTF2IRD1, ADAM12,
ATXN2, NMU, ADRB3, IL1R1, ESR1, NIPBL, FABP3, CDKAL1, CYB5R4, GPR68, IDUA, PHEX, COL2A1, KAT6B, CCL13, JDP2, NPY5R, MECOM, ARSB, TNS2, PLSCR3, ADIPOR2, MC2R, EWSR1, MPG,
PLSCR1, LGR4, COL4A5, DSG1, CUX1, BRCA1, CREBBP, FBN1, PITPNA, ESRRA, BSCL2, THRA, GPAM, LBR, BMAL1, GDF15, AGL, LEP, ALMS1, SH3KBP1, CHRM3, ARRDC3, HRC, POMC, EPG5,
ZDHHC13, NOX3, FOXP2, FOXO1, KL, RASSF9, LCLAT1, SERPINE1, CLTRN, TOM1L2, ENPP1, GPM6A, GPSM1, SLC5A2, SLC16A1, LHCGR, ARHGAP5, CLCN3, ESYT3, CREB3L1, CLPS, BRAF, GPR50, ANGPTL3, FBXO11,
CYP11B2, DGAT1, SNRPN, ANGPTL4, DMBX1, SAMD4A, NCOA3, XYLB, LEF1, ANGPTL2, XDH, KSR1, CDKN1A, MYO6, ALG13, KCNJ12, DMD, LMNA, AMACR, TMEFF2, NPY4R, SLC32A1, LIN28A, RNF10, SIRT6,
SELENOM, OPA3, BCAT2, CHAD, PDS5B, HDC, CCDC80, CIDEC, PNRC2, MYBPC3, GLRA1, DLG2, B4GALT1, SIK3, SFRP1, OMA1, CELSR1, ITPRID2, DRD3, LTBP1, ARPC2, NEIL1, RB1, KIAA1549L, RPS6KA3,
BBS5, ROR2, NHLH2, BGLAP, KLF15, SMCO2, PGF, COL1A1, COL5A3, AGRP, MARK2, PEDS1, SPTB, CPE, PAM, GSK3A, TGFBR2, MC4R, CTF1, UMOD, MTA1, ARL6, LPL, INSIG1, PTPN2,
WWTR1, DMXL2, TLE3, GRM8, OPRM1, WDTC1, GNAS, C5AR2, GPR12, TPGS1, BCKDK, FFAR3, GRM1, TLR2, DNM3OS, KCNJ11, ERCC2, DDIT3, RGN, NPR3, TRIB1, PROX1, PDE3B, DOK1, PLVAP,
PRKCE, GCGR, CEBPA, AKT2, TRAF2, SOCS2, BRD2, LRRN3, PNLIP, ACE, FFAR4, PRDM4, SAT1, CSHL1, NPY6RP, SRA1, GUSB, ADRM1, PITX3, ELMOD1, DSG3, TLR4, CIDEA, AGR2, MYOG,
PITX1, CHD2, DUSP3, CBY1, STAT5A, SOCS3, PDE10A, CEBPD, EIF2B5, HNF1A, KLB, OSTM1, RPGRIP1L, OPA1, SYT1, SLC25A30, GPRC6A, CEP19, NR2E1, ACTA1, ADCYAP1, SC5D, CAMKK2, ZFP36, RAI1,
EIF3M, MPV17, TMUB1, EPM2A, BBS2, AQP7, SLC27A5, RETREG3, LIPE, FLT4, LEPROT, EDN2, IGFBP3, PRLR, GPR37, STEAP4, PTTG1, ANGPTL6, RAD23B, ACHE, BBS4, RMI1, APOE, GLP1R, NMUR2,
FABP2, HTR2C, HIF1AN, TP53, MRAP2, PIK3R1, CACNA1S, RGS5, ACADVL, HTRA2, KDM3A, MECP2, LPAR1, MYSM1, NR1H4, CRTC1, ADCY3, APOC3, RAPGEF3, IRS1, AKT1, KLF3, HRH1, CISD2, MCOLN1,
PHYH, PLIN2, SIRT3, CCL25, ACACB, SLC12A2, SFRP2, PPARD, PHF2, ACOT13, HMGA2, GHRHR, SLC30A5, MYO7A, SOD2, TTLL4, PPP1R3A, CBL, MYC, RAB6B, UBE3B, DNAJC3, CRHR2, OSMR, GHR,
GRM5, KMT2E, MMP14, FOXC2, CDH23, LGALS12, SLC25A25, DOCK7, PPARA, ABCG1, TSN, CEBPB, DNASE1L2, ARID5B, PKNOX1, CAV1, SCP2, EBF2, ATF4, P2RX6, CSF2, TWIST2, GPBAR1, HRH3, STAG1,
DLG4, UBR1, TGFB1, POLG, FEN1, ADIPOQ, CSPG4, ZFAND5, SIM1, PCK1, PHIP, TYK2, EIF6, MC3R, IRS2, LDLR, E2F1, RGS4, ALPL, ERCC1, SMTN, LACTB2, FGF21, VIPR2, DSG4,
TNKS, GPR22, TERF2IP, DLL1, HSD11B1, AHNAK, ANKRD26, CRBN, FABP5, ACTB, DUSP1, GPR39, FSHR, CD36, AGPAT2, ZEB1, IKBKG, CD14, NPTN, PRKAB2, HTR6, C3, CRH, PLIN1, DDR2,
CBX6, NTRK2, ADRA1B, GPR21, MAP3K14, ASPA, OCA2, DBN1, RYR1, ROCK1, SIRT7, CD200, FECH, LRIG1, VLDLR, PSIP1, LPIN1, MCHR1, PNN, RCAN2, TBC1D1, NSUN2, CNR1, CNOT3, SLC3A1,
NQO1, ATN1, SOX8, MAPK8, SLC30A7, E2F3, UNC5C, ID2, LIPA, KMT2B, ADRB2, LEPR, BAG3, PYY, TRPC3, CXCL14, MMP19, PPARGC1A, WRN, SDC3, SLC5A10, ABCA7, SLC20A2, PIP4K2B, PRLH,
B9D1, MBOAT4, CIDEB, CCDC57, KSR2, UCP3, NTSR1, SLC13A5, RRM2B, PPARGC1B, HELLS, RBL1, TGFA, WHRN, PTPN1, STARD13, GFRA2, HEXB

Gene set: abnormal adipose tissue morphology
any structural anomaly of the connective tissue composed of fat cells enmeshed in areolar tissue (Mammalian Phenotype Ontology, MP_0000003)
Link: http://www.informatics.jax.org/searches/Phat.cgi?id=MP:0000003
